# PTF1A (pancreas associated transcription factor 1a)

Organism: Homo sapiens
Source: ChEA3 tissue library, liver
Content: genes co-expressed with the factor in samples of this tissue

Co-expressed genes (300):
FAM166AP10, AP000358.5, POU3F4, PRAMEF5, PPY2P, ERVW-2, SCRT1, SYCN, OR10G2, KMT2B, STX8P1, RTN4R, TLX1, RP11-746M1.2, MYH14, TRMT112P4, EGLN2, SLC22A2, NDUFB9P1, RP11-102D18.1, NECAB3, RAB11FIP4, RP11-514P8.6, LRRC26, PPY,
IMPDH1P6, DUTP2, RP11-390F10.3, RP11-175I6.1, CLPTM1, RP13-279N23.2, TJAP1, LKAAEAR1, FAM222A, METTL27, AC079753.4, RP3-340B19.5, CSPG5, RP11-1081K18.1, PDIA2, ASB16, NDUFS6P1, CLDN3, RP11-347C18.4, RP11-383J24.2, AMELY, FES, RP11-831F12.4, KCNG2, RP4-597N16.1,
AARS2, GPAA1, PDLIM1P3, RPL7AP15, SH3GL1P3, CLPS, PCSK1N, RP11-425D10.1, SAP25, MARK4, COL2A1, CEP131, NCKIPSD, DUX4L29, PGBD5, MAPK8IP2, SLC19A1, IFNA6, PHB1P11, CLTCL1, DNPH1, PRODH, PHLDB3, LMF2, OR2P1P,
CCHCR1, RP11-21C4.4, RP11-129O7.2, DKKL1, CTD-2318O12.1, APOE, RP11-11L12.2, KRTAP10-1, ASLP1, ESPNP, TLR9, FTLP12, MNS1, NFYC, LRP3, GPSM1, NECTIN2, RP11-460E7.8, ERICH5, CT45A9, RP3-363L9.1, MIB2, ZNF219, SHISAL2A, PGGHG,
CUL9, TPPP, PRAMEF15, PRAMEF6, PRAMEF11, PAF1, ASB9P1, ALG12, ZDHHC14, PFKL, SRRM4, FBXW12, RP11-114M5.1, GFY, RP11-131M6.3, SCRIB, DLK2, NOXA1, DHX34, CROCC, AJM1, CSPG4P3Y, ZNF444, XXBAC-B444P24.10, CLDN14,
ZNF687, CBY3, TSNARE1, YIPF3, FBF1, PTP4A3, PRAMEF4, BORCS8, GOLGA6L5P, HSPB1, TMEM201, RP11-736N17.11, TMEM63B, ZDHHC11B, OPLAH, RP11-129B9.2, RP13-15M17.1, OR5C1, SLC29A1, CRTC2, SNTA1, OBSCN, NBPF22P, ARPIN, IGHVII-78-1,
CTRB1, RP11-274B21.5, BCAM, SF3B4, SOWAHA, PSMD4, RP11-1007J8.1, KPNA7, SLC38A3, SLC49A3, SPATC1, STRN4, CEACAM19, GPS1, RP1-63P18.2, TCP10L3, CBFA2T2, CLDN15, SCLY, SLC7A10, PPP1R37, PARP10, SLC27A3, DIPK1B, P4HTM,
FBXO43, ZBTB7B, UBL4B, SLC26A10P, BICRA, COL18A1, IFITM5, SLC12A9, AMIGO3, SHISA8, DGCR6, CCER2, DDRGK1, SH3GL1P1, E2F1, HNRNPUL1, MED29, OR1F1, ABCD1, LIG1, UBE2V2P4, GAA, CTD-2533G20.1, CNTFR, PIGT,
KMT5C, UNK, MRPS21P9, CCDC97, GKN3P, PLA2G6, CYP2T1P, ZNF784, SLC16A8, DUS1L, FP325331.1, AC115115.4, DGCR6L, KLHL22, THEM6, SNAP91, TBC1D3P2, ARHGEF10L, CCDC61, AC007325.4, FGFRL1, FHAD1, ABCC10, NWD2, PAICSP4,
OR2I1, RP11-74K11.1, CAMK2N2, HSF1, RP4-800G7.2, WDR97, HDAC5, LRRC10B, OR4Q1P, RP11-707E21.1, SOX5P1, PIGO, TONSL, SLC12A5, RBPJL, MRPS18A, PSIP1, EFNA1, TBCD, EMC10, DENND4B, BNIP3P39, IGHV5-78, POU5F1, LRFN1,
ZNF497, AC007325.2, TAS1R3, CNOT3, ZDHHC11, FNDC10, DRD4, WHRN, RPL30, GAREM2, CBX8, MROH6, LRP5, PRAMEF36P, GHRHR, PI4KA, TCF7L1, KIF21B, UCKL1, LRRC45, RPS12P15, EPN1, PXMP4, NDP, VPS28,
ZDHHC8, CTC-451A6.5, SOD1P2, INTS11, ALDH16A1, RNPEPL1, ARHGAP33, MAU2, FGF17, FBXL8, MCCD1, RP11-667K14.8, KRT18P62, RP11-84O12.3, C19orf47, SPATC1L, ZSWIM9, CTRB2, PPP6R2, RP11-216M21.1, TNFRSF25, SMC1B, TP73, ZSWIM5, SIX5
